Transcription factor: Hdac1 (histone deacetylase 1)
Species: Mus musculus
Database: TransmiR v3, literature

Repressed microRNAs (5):
- mmu-mir-1a-2: PMID 26371176
- mmu-mir-133a-2: PMID 26371176
- mmu-mir-133a-1: PMID 26371176
- mmu-mir-195: Hepa1-6, ChIP; PMID 29465312
- mmu-mir-1a-1: PMID 26371176
